corticosteroid-binding globulin deficiency
Homo sapiens, GenCC gene-disease validity submissions

Identifier: MONDO:0012675

Genes (1):
- SERPINA6 (serpin family A member 6): moderate (autosomal dominant, Ambry Genetics); strong (autosomal recessive, Labcorp Genetics (formerly Invitae)) PMID:11502797 PMID:20610591; limited (unknown, Labcorp Genetics (formerly Invitae)) PMID:11502797 PMID:20610591; supportive (semidominant, Orphanet) PMID:12780753; 1 more
